# negative regulation of complement activation, classical pathway

Organism: Sus scrofa
Source: Gene Ontology annotations
Aspect: biological process
Evidence codes: IBA biological aspect of ancestor; IDA direct assay; IEA electronic annotation

Any process that stops, prevents, or reduces the frequency, rate or extent of complement activation by the classical pathway.

Genes annotated directly (2):
- C4BPB (complement component 4 binding protein beta): involved in, IEA
- CD46 (CD46 molecule): involved in, IDA PMID:9029106; IBA

Genes annotated directly: involved in, IBA (5):
A0A287BLF6, F1S342, K7GLM8, A0A287BA94, LOC100736569

Identifier: GO:0045959
Synonyms: down regulation of complement activation, classical pathway; down-regulation of complement activation, classical pathway; downregulation of complement activation, classical pathway; negative regulation of complement cascade, classical pathway
Parent terms: is a negative regulation of humoral immune response mediated by circulating immunoglobulin; is a regulation of complement activation, classical pathway; is a negative regulation of complement activation
Regulates: negatively regulates complement activation, classical pathway
